GSC2 (goosecoid homeobox 2)
Homo sapiens, ChEA3, Enrichr query co-occurrence library

Content: the 300 genes that most often appear with the factor in gene lists submitted for enrichment analysis

Co-occurring genes (290):
TBX1 SLC6A2 EN2 CACNA1A HMX1 SOX17 NR5A1 FOXC2 GBX2 FOXD3 BARX1 SOX18 UNCX POU4F2 HOXD9 FOXB1 POU3F3 LGALSL EFNA2 PDHX SCARF2 MOCOS HIC1 CHD6 PAX7
FOXA1 FOXQ1 SCRT1 LMX1B HOXD11 ALX4 POU3F1 POU4F3 LHX2 FOXA2 SOX1 LHX5 HES2 WT1 TBX4 TLX1 GSX1 SOX14 HOXD12 DMRTA2 HOXC13 FOXE1 MNX1 EN1 GSC
TFAP2C DLX1 INSM1 ASCL2 OTX2 PTF1A BHLHE23 BARHL2 EOMES LBX1 DLGAP2 IRX1 MYOD1 HAND1 RFX4 ONECUT1 EGR1 GFI1 GATA4 HOXD8 GCM2 FOXF1 NEUROG2 LHFPL3 PRKRA
BHLHE40 TLX3 NEUROG1 LHX3 MRTFA GSX2 SIX6 EMX1 LGALS12 SP8 TBXT FEV TLX2 FOXL2 FOXF2 HOXC10 HMX3 FOS PITX1 EMX2 NPTX2 HOXA5 EVX1 LHX1 NPPC
DLX2 TBX5 DLX6 FGF8 PAX6 PITX2 GRIK3 FZD10 FZD9 GABRA5 SOX11 PCDH8 HOXD13 OLIG2 PAX2 OLIG3 ISL1 NGFR LHX6 LOXL2 ALX3 TLL1 CELSR1 PAX1 PHOX2A
LMX1A NEUROG3 SOX8 VSX1 PHOX2B EGR4 SOX21 GATA5 NR2F2 AURKB DRGX HES5 FOXG1 HOXC12 VAX1 TBR1 ST8SIA2 FOXC1 FEZF2 HOXC8 BARHL1 NR4A2 HOXD10 PAX5 CUX2
S100G RBFOX1 CDK5R2 SHH SALL1 POU2F3 NR2E1 OTX1 SOX9 NRN1 MSX2 KLRG1 TBX15 MSX1 MMP25 HHAT RUNX3 PPARG ONECUT3 FOXD1 UTF1 PRRX1 POU3F2 HMX2 TRPM2
C1QTNF1 GTPBP4 GRID1 CLDN5 DMRT1 PLPPR3 KLF4 HOXA2 POU4F1 IHH SPI1 SOX2 HOOK1 IRX5 OSER1 ADGRB1 SP5 MAFB LPAR1 FOXE3 TAL1 COMP HOXB3 OSR2 ONECUT2
DMRT3 TFAP2A NR5A2 NCOA3 BHLHE22 CLDN3 TBX21 IRX4 SALL3 TAC1 EBF3 SIM2 NLRP6 HTR6 ANK1 VSX2 ZIC2 ESRRG HOXD1 TBX20 VAX2 NPAS1 FGF3 DLX3 EGR3
GNAS DLX5 NTN1 SHISA2 VENTX OVOL1 EBF4 CPA4 ATOH1 FOXL1 EGR2 MIXL1 ATF3 GBX1 MLXIPL HOOK2 FGFR1 TRHDE DLX4 ZBTB7C PAX3 C1QL2 MELTF SLC18A3 HOXA7
NFATC1 DHX8 IRX3 CSTB ASCL1 ALX1 HNF1B RYR2 GLI2 ECEL1 EYA2 CHRNA4 LEF1 TEAD1 DLEC1 HOXB8 PLEC PTP4A3 POU6F2 OVOL2 SHOX2 FOXD2 TBX3 HOXA4 JPH3
ESR1 SATB2 MEIS2 HCRTR1 DPP6 FOSB HSF4 ISLR2 POU3F4 HOXB7 CRHR1 FOSL1 CRMP1 NXPH1 TRIM67
